HP_MITOCHONDRIAL_DEPLETION
Homo sapiens, MSigDB 2026.2.Hs, Human Phenotype Ontology

Mitochondrial depletion. An abnormal reduction in mitochondrial DNA content of cells. [PMID:23385875]

Exact source: HP:0030059

Members (26):
TFAM POLG RRM1 LIG3 TOP3A TYMP AGK FBXL4 TK2 NEB DNA2 POLG2 FASTKD5 SUCLG1 MGME1 NEUROG3 SLC25A10 DGUOK GUK1 SLC25A4 TWNK RRM2B MPV17 ATP5F1A OPA1
TTN
